Organism: Candida dubliniensis CD36
Source: Gene Ontology annotations
Aspect: biological process
Evidence codes: IEA electronic annotation

Genes annotated directly: acts upstream of or within, IEA (5):
CD36_20380, CD36_20400, CD36_20410, TES1, TES15

Further genes annotated to more specific terms (6):
MVD, CD36_85700, ERG13, ACS2, ACS1, HMG1

GO term: acyl-CoA metabolic process
The chemical reactions and pathways involving acyl-CoA, any derivative of coenzyme A in which the sulfhydryl group is in thiolester linkage with an acyl group.
Identifier: GO:0006637
Synonyms: acyl-CoA metabolism
Parent terms: is a nucleoside phosphate metabolic process; is a sulfur compound metabolic process; is a purine-containing compound metabolic process
Child terms with annotated genes: acetyl-CoA metabolic process (6); acyl-CoA biosynthetic process (3)
